# tRNA-2-methylthio-N(6)-dimethylallyladenosine(37) synthase activity

Organism: Arabidopsis thaliana
Source: Gene Ontology annotations
Aspect: molecular function
Evidence codes: IBA biological aspect of ancestor

Catalysis of the reaction: N(6)-dimethylallyladenosine(37) in tRNA + [sulfur carrier]-SH + AH2 + 2 S-adenosyl-L-methionine = 2-methylsulfanyl-N(6)-dimethylallyladenosine(37) in tRNA + [sulfur carrier]-H + 5'-deoxyadenosine + L-methionine + A + S-adenosyl-L-homocysteine + 2 H+.

Genes annotated directly (1):
- AT4G36390 (Methylthiotransferase): enables, IBA

Identifier: GO:0035597
Synonyms: i6A methylthiotransferase activity; N6-isopentenyladenosine methylthiotransferase activity; tRNA-2-methylthio-N(6)-dimethylallyladenosine synthase activity
Parent terms: is a methylthiotransferase activity; is a catalytic activity, acting on a tRNA
